Leydig cell tumor
Homo sapiens, Rat Genome Database disease ontology annotations

A sex cord-gonadal stromal tumor that secretes testosterone characterized by excessive proliferation of Leydig cells located in ovary or testicle.

Identifier: DOID:2696
Synonyms: interstitial cell tumor; interstitial cell tumors; Leydig cell neoplasm
Parent terms: is a sex cord-gonadal stromal tumor
Evidence codes: EXP inferred from experiment; IAGP association of genotype and phenotype; IEP expression pattern; ISO sequence orthology

Genes annotated directly (15):
- CDK4 (cyclin dependent kinase 4): ISO PMID:18310289
- CDKN1B (cyclin dependent kinase inhibitor 1B): ISO PMID:18310289
- CGA (glycoprotein hormones, alpha polypeptide): IEP PMID:16007123
- ESR1 (estrogen receptor 1): IEP PMID:17656605
- FLT1 (fms related receptor tyrosine kinase 1): IEP PMID:14517422
- INHA (inhibin subunit alpha): ISO PMID:11545298
- LHB (luteinizing hormone subunit beta): EXP from CTD PMID:25289773
- LHCGR (luteinizing hormone/choriogonadotropin receptor): EXP from CTD PMID:10580072; IAGP PMID:11857565; ISO PMID:15967102
- PDGFA (platelet derived growth factor subunit A): IEP PMID:11994382
- PDGFB (platelet derived growth factor subunit B): IEP PMID:11994382
- PDGFRA (platelet derived growth factor receptor alpha): IEP PMID:11920744; IEP PMID:11994382
- PDGFRB (platelet derived growth factor receptor beta): IEP PMID:11994382
- PRKACA (protein kinase cAMP-activated catalytic subunit alpha): IAGP from ClinVar PMID:24571724
- PRL (prolactin): EXP from CTD PMID:4092719
- PRMT5 (protein arginine methyltransferase 5): IEP PMID:17437848
